Plxna4
Mus musculus, miEAA, miRTarBase mature

microRNAs (10):
mmu-miR-329-3p, mmu-miR-743b-3p, mmu-miR-743a-3p, mmu-miR-5121, mmu-miR-139-3p, mmu-miR-466i-3p, mmu-miR-3967, mmu-miR-1969, mmu-miR-362-3p, mmu-miR-194-5p
